Daaa
Caenorhabditis elegans, WormBase anatomy annotations

embryonic cell

Identifier: WBbt:0006066
Parent terms: is a embryonic cell

Genes expressed here (3):
- fkh-2 (Forkhead box protein fkh-2): WBPaper00004461
- pal-1 (Homeobox protein pal-1): WBPaper00004499
- pes-1 (Forkhead box protein pes-1): WBPaper00001926

Genes expressed here: WBPaper00040986 (14):
die-1, lin-26, T22C8.3, attf-4, fkh-4, ceh-21, saeg-2, sdz-28, R144.3, dhhc-10, hlh-26, elt-6, cdc-5L, B0310.2
